Organism: Rattus norvegicus
Source: Rat Genome Database disease ontology annotations
Evidence codes: ISO sequence orthology

Genes annotated directly (6):
- Dcx (doublecortin): ISO from ClinVar PMID:11175293
- Pik3ca (phosphatidylinositol-4,5-bisphosphate 3-kinase, catalytic subunit alpha): ISO from ClinVar PMID:20569675
- Pnkp (polynucleotide kinase 3'-phosphatase): ISO from ClinVar PMID:15749016
- Smpd4 (sphingomyelin phosphodiesterase 4): ISO from OMIM; ISO from ClinVar PMID:25741868
- Tubb2a (tubulin, beta 2A class IIa): ISO from ClinVar
- Tubb3 (tubulin, beta 3 class III): ISO from ClinVar PMID:18414213

Disease: neurodevelopmental disorder with microcephaly, arthrogryposis, and structural brain anomalies
An autosomal recessive disorder characterized by severe global developmental delay.
Identifier: DOID:9001150
Synonyms: NEDMABA
Parent terms: is a arthrogryposis multiplex congenita; is a microcephaly; is a Neurodevelopmental Disorders
